# TG(22:4(7Z,10Z,13Z,16Z)/22:0/22:5(4Z,7Z,10Z,13Z,16Z))

Organism: Homo sapiens
Source: Harmonizome dataset HMDB Metabolites of Enzymes
Set type: metabolite
Association: protein-metabolite associations by manual literature curation
Measurement: association by literature curation

Genes (34):
APOA1, APOA4, APOA5, APOB, APOC3, APOE, CD36, CEL, CES1, CETP, CPT1A, CPT1B, CPT2, DGAT1, DGAT2, LIPA, LIPC, LIPE, LIPF, LIPG, LPL, MGLL, MOGAT1, MOGAT2, MOGAT3,
MTTP, P4HB, PLB1, PNLIP, PNLIPRP1, PNLIPRP2, PNPLA3, PNPLA4, SLC27A1

Link: http://www.hmdb.ca/metabolites/HMDB54686
